Organism: Rattus norvegicus
Source: Gene Ontology annotations
Aspect: molecular function
Evidence codes: IBA biological aspect of ancestor; IEA electronic annotation; ISO sequence orthology

Genes annotated directly (1):
- Zng1a (Zn regulated GTPase metalloprotein activator 1A): enables, IBA; IEA; ISO

GO term: zinc chaperone activity
Binding to and delivering zinc ions to a target protein.
Identifier: GO:0140827
Synonyms: zinc carrier activity
Parent terms: is a metallochaperone activity
